Parietal yolk sac cell, Placenta
Mus musculus, CellMarker 2.0

Papers: Mouse totipotent stem cells capturedand maintained through spliceosomal repression. Cell 2021 (PMID 33991488)
Tissue: Placenta
Condition: normal

Marker genes (2):
- Gkn2 (gastrokine 2): experiment (PMID 33991488)
- Pepf (pepsinogen F): experiment (PMID 33991488)
